Organism: Mus musculus
Source: miEAA, miRWalk GO mature

microRNAs (12):
mmu-miR-145a-5p mmu-miR-30e-5p mmu-miR-26a-5p mmu-miR-223-3p mmu-miR-27b-3p mmu-miR-362-5p mmu-miR-124-3p mmu-miR-122-5p mmu-miR-34b-5p mmu-miR-24-3p mmu-miR-340-5p mmu-miR-503-5p

microRNA set: GO0001046 core promoter sequence specific dna binding
